# aplasia/hypoplasia of the pancreas

Organism: Homo sapiens
Source: Harmonizome dataset HPO Gene-Disease Associations
Set type: phenotype
Association: gene-phenotype associations by mapping disease genes to disease phenotypes
Measurement: association by data aggregation

A congential underdevelopment (aplasia or hypoplasia) of the pancreas. (Human Phenotype Ontology, HP_0100800)

Genes (7):
HNF1B, GATA6, PDX1, RARB, EIF2AK3, LHX1, STRA6

Link: http://compbio.charite.de/hpoweb/showterm?id=HP:0100800
